Gene set: Differentiated Thyroid Gland Carcinoma
Species: Homo sapiens
Database: Harmonizome dataset DisGeNET Gene-Disease Associations
Link: https://www.disgenet.org/browser/0/1/0/C1337013
Set type: disease
Association: gene-disease associations curated from genetic association studies
Measurement: genetic association by data aggregation from genome-wide association and other genetic association studies

Genes (223):
ABCB1, ACKR3, ADIPOQ, ADRA1A, ADRA2B, ALK, AMFR, APEX1, ARHGAP24, ATM, BRAF, BRCA1, BRS3, CALCA, CASZ1, CAV1, CCDC6, CD274, CD44, CDK2AP2, CDKN1C, CDKN2A, CEP78, CETP, CHEK2,
CLOCK, CNTN5, CNTN6, CRP, CST3, CTLA4, CTNNB1, CXCL8, CXCR4, CXCR6, CYP24A1, CYP27B1, CYP2E1, CYP2R1, DEPTOR, DICER1, DIO2, DPP4, EDNRA, EFNB2, EGFR, ELN, ERBB2, ERCC4, ERCC5,
ERCC6, ETS1, EZH2, F9, FGF13, FGF2, FHIT, FN1, FOLH1, FOXE1, FOXO3, FOXP3, FZD4, GDF1, GGT1, GGTLC3, GORASP1, GPI, GPR151, GPR42, GPRC6A, GPX3, GRK2, GRK5, GSTT1,
GTF2I, GTF2IRD1, H2AX, HIF1A, HLA-C, HLA-DOA, HOPX, HSPB3, ID4, IGF1, IGF1R, IGFBP3, IL10, IL17A, IL18, IL23A, IL32, IL6, IRS1, IRS2, KDR, KRT19, L1CAM, LAMTOR2, LEP,
LGALS1, LGALS3, LGR4, LGR6, LOX, LPAR2, LPAR3, MAP2K7, MCM7, MDK, MDM2, MET, MPZ, MRGPRX1, MRGPRX3, MRGPRX4, MT-CO2, MTHFR, NAT2, NCAM1, NEIL3, NHS, NKX2-1, NME1, NR0B1,
NR1H2, NRAS, NRG1, OXER1, PARP1, PATZ1, PAX8, PCNX2, PDCD1LG2, PDE5A, PIGU, PIK3CA, PIK3CB, PIK3CD, PIK3CG, PJA2, PLAU, PMP22, PON1, PPARG, PPP1R13L, PROM1, PTCH1, PTEN, PTGDS,
PTGS2, PTTG1, PTTG1IP, RAD23B, RAD51, RAD52, RAP1GAP, RELA, RENBP, RET, RFC3, RNH1, RPA1, RPP14, S100A9, SDHD, SEPTIN11, SF3B6, SHC3, SLC26A4, SLC2A1, SLC5A5, SLC8B1, SLURP1, SMUG1,
SNX5, SPATA13, SPINT1, SST, SSTR4, STAT3, SUB1, SYT1, TAS2R38, TBC1D9, TCEAL4, TERT, TFRC, TG, THRB, TKTL1, TNF, TP53, TP53BP1, TP73, TPCN1, TPO, TSC22D3, TSHR, TWIST1,
TXNIP, UGT1A1, UGT1A10, UGT1A3, UGT1A4, UGT1A6, UGT1A7, UGT1A8, USF3, VAV3, VDR, VEGFA, VEGFD, VHL, WDR3, WDR62, WNK1, WWOX, XRCC1, XRCC2, XRCC3, YY1, ZNF395
